Organism: Macaca mulatta
Source: Gene Ontology annotations
Aspect: biological process
Evidence codes: IEA electronic annotation

Genes annotated directly (2):
- INHBB (inhibin subunit beta B): involved in, IEA
- INHBA (inhibin subunit beta A): involved in, IEA

GO term: positive regulation of ovulation
Any process that activates or increases the frequency, rate or extent of ovulation, the release of a mature ovum/oocyte from an ovary.
Identifier: GO:0060279
Parent terms: is a positive regulation of multicellular organismal process; is a regulation of ovulation; is a positive regulation of reproductive process
Regulates: positively regulates ovulation
